Organism: Caenorhabditis elegans
Source: WormEnrichr library Coexpression Predicted GO Biological Process 2018
Set type: genes predicted for the term from their co-expression with genes already linked to it

Genes (200):
egl-47, egl-3, gcy-15, K09E9.4, sad-1, cpna-4, ubc-21, tyra-3, hif-1, pde-3, cfi-1, klu-1, lgc-58, cpna-5, mgl-3, dop-5, unc-25, flp-7, sbt-1, rbf-1, unc-80, dkf-2, ace-2, mef-2, ubc-17,
dgk-1, kin-1, unc-16, marc-5, dop-3, ncx-4, bug-1, slo-2, unc-9, mec-18, egl-10, pdfr-1, gpa-2, twk-39, tbc-16, gcy-7, nsf-1, ptp-3, snt-4, unc-7, cmk-1, nep-2, F21D12.3, daf-4, lin-59,
mec-1, npr-28, scd-2, unc-32, ser-1, gbb-2, cwp-5, unc-64, pkc-1, unc-79, mca-3, npr-3, glr-5, ida-1, lgc-31, unc-13, gpcp-1, lad-2, npr-16, cal-4, M03C11.1, ceh-14, snt-3, jph-1, ceh-17,
egl-21, ser-3, egl-4, sta-1, ser-4, nca-2, slo-1, odr-10, cccp-1, nkb-1, lgc-39, mec-4, ubc-8, egl-19, dop-2, sulp-1, cat-1, amt-3, glc-3, ccb-1, unc-10, npr-18, kin-2, plc-1, clip-1,
flp-18, unc-2, klu-2, qui-1, nhr-6, mnk-1, unc-103, ncr-1, rpm-1, gar-1, gar-2, tom-1, gpa-7, trp-2, tbc-17, snet-1, ckr-2, pde-1, aex-3, lron-14, hda-4, pde-6, unc-77, cab-1, ckk-1,
unc-104, kcc-2, cdka-1, ceh-24, tax-6, twk-7, rimb-1, F10E7.9, ptl-1, mgl-2, zfh-2, gbb-1, unc-14, pck-1, flp-1, unc-31, camt-1, dyn-1, F54C9.7, daf-37, avr-14, abts-3, acy-2, lgc-46, gpa-3,
unc-26, K11H12.9, lgc-30, npr-14, unc-36, trp-1, lgc-57, unc-73, cho-1, unc-18, olrn-1, grk-2, saeg-1, sma-9, gcy-28, daf-5, rga-6, acr-5, lgc-56, jnk-1, egl-36, gnrr-4, lgc-50, rab-3, npr-27,
nlp-14, tpa-1, unc-17, pde-4, egl-8, flp-9, unc-41, lin-14, dlk-1, glr-3, eat-4, unc-58, tbc-8, mod-1, kcnl-2, madd-4, snt-1, syd-1, cha-1, trk-1, dop-1, tag-180, aat-5, unc-49, egl-2

Gene list: positive regulation of synaptic growth at neuromuscular junction (GO:0045887)
